mucin granule
Homo sapiens, Gene Ontology annotations

A secretory granule that contains mucin.

Identifier: GO:0098594
Parent terms: is a secretory granule
Aspect: cellular component
Evidence codes: IBA biological aspect of ancestor; IDA direct assay

Genes annotated directly (2):
- SLC17A9 (solute carrier family 17 member 9): is active in, IDA PMID:23467297
- VAMP8 (vesicle associated membrane protein 8): is active in, IBA | located in, IDA (part of lung goblet cell; part of bronchus) PMID:22144578
